Organism: Candida dubliniensis CD36
Source: Gene Ontology annotations
Aspect: biological process
Evidence codes: IEA electronic annotation

Genes annotated directly (2):
- CTR1 (high-affinity Cu transporter): acts upstream of or within, IEA
- CTR2 (low-affinity Cu transporter): acts upstream of or within, IEA

GO term: copper ion transmembrane transport
The directed movement of copper cation across a membrane.
Identifier: GO:0035434
Synonyms: copper cation transmembrane transport; copper ion membrane transport
Parent terms: is a copper ion transport; is a monoatomic cation transmembrane transport
